Set: ligand-gated sodium channel activity
Species: Homo sapiens
Database: Harmonizome dataset GO Molecular Function Annotations
Description: Catalysis of the transmembrane transfer of a sodium ion by a channel that opens when a specific ligand has been bound by the channel complex or one of its constituent parts. (Gene Ontology, GO_0015280)
Link: http://amigo.geneontology.org/amigo/term/GO:0015280
Set type: molecular function
Association: gene-molecular function associations from curated gene annotations
Measurement: association by literature curation

Genes (9):
- ASIC1 (acid sensing ion channel subunit 1)
- ASIC2 (acid sensing ion channel subunit 2)
- ASIC3 (acid sensing ion channel subunit 3)
- ASIC5 (acid sensing ion channel subunit family member 5)
- SCNN1A (sodium channel epithelial 1 subunit alpha)
- SCNN1B (sodium channel epithelial 1 subunit beta)
- SCNN1D (sodium channel epithelial 1 subunit delta)
- SCNN1G (sodium channel epithelial 1 subunit gamma)
- SHROOM2 (shroom family member 2)
